CTCFL (Homo sapiens): relations recorded in curated interaction databases

CTCFL interacts with AARSD1 (IntAct) [PMID 25036637]; AKAP9 (BioGRID) [PMID 33961781]; ANKRD44 (BioGRID) [PMID 33961781]; AURKA (BioGRID) [PMID 28218735]; BAG6 (BioGRID) [PMID 18765639]; BRCA1 (BioGRID) [PMID 14578343]; C12orf43 (BioGRID) [PMID 33961781]; DDX49 (BioGRID) [PMID 33961781]; DDX55 (BioGRID) [PMID 33961781]; EGFR (BioGRID) [PMID 28065597]; FKBP5 (IntAct) [PMID 25036637]; FOCAD (BioGRID) [PMID 33961781]; FYCO1 (BioGRID) [PMID 33961781]; H1-1 (BioGRID) [PMID 17048991]; H2AC20 (BioGRID) [PMID 17048991]; H3C1 (BioGRID) [PMID 17048991]; H3C10 (BioGRID) [PMID 17048991]; H3C11 (BioGRID) [PMID 17048991]; H3C12 (BioGRID) [PMID 17048991]; H3C2 (BioGRID) [PMID 17048991]; H3C3 (BioGRID) [PMID 17048991]; H3C4 (BioGRID) [PMID 17048991]; H3C6 (BioGRID) [PMID 17048991]; H3C7 (BioGRID) [PMID 17048991]; H3C8 (BioGRID) [PMID 17048991].
CTCFL interacts with HDAC6 (BioGRID) [PMID 33961781]; IMP4 (BioGRID) [PMID 33961781]; KIF20A (BioGRID) [PMID 31586073]; NES (BioGRID) [PMID 33961781]; NOL6 (BioGRID) [PMID 33961781]; NUDC (IntAct) [PMID 25036637]; NUDCD2 (IntAct) [PMID 25036637]; NUDCD3 (IntAct) [PMID 25036637]; PATL1 (BioGRID) [PMID 33961781]; PCYT1A (BioGRID) [PMID 33961781]; PHKG2 (BioGRID) [PMID 33961781]; PLEKHA4 (BioGRID) [PMID 31091453]; PRKAR2B (BioGRID) [PMID 33961781]; PRMT7 (BioGRID) [PMID 17048991]; PTGES3L-AARSD1 (IntAct) [PMID 25036637]; RBM6 (BioGRID) [PMID 33961781]; RBMXL1 (BioGRID) [PMID 33961781]; SETD2 (BioGRID) [PMID 33961781]; SGTA (IntAct) [PMID 25036637]; SP1 (BioGRID) [PMID 17260018, 25363021]; STIP1 (IntAct) [PMID 25036637]; STRBP (BioGRID) [PMID 33961781]; STUB1 (IntAct) [PMID 25036637]; SUGT1 (IntAct) [PMID 25036637]; SUPT6H (BioGRID) [PMID 33961781].
CTCFL interacts with TARS3 (BioGRID) [PMID 33961781]; TBP (BioGRID) [PMID 25363021]; UNC13B (BioGRID) [PMID 33961781]; UNC45B (IntAct) [PMID 25036637]; USP36 (BioGRID) [PMID 33961781]; WDR46 (BioGRID) [PMID 33961781]; ZDHHC17 (IntAct/BioGRID) [PMID 24705354]; ZNF48 (BioGRID) [PMID 33961781].